Organism: Danio rerio
Source: ZFIN single-gene phenotypes, by affected structure or process
Aspect: biological process

Genes whose perturbation gives this phenotype (1):
- mbtps1 (membrane-bound transcription factor peptidase, site 1): (disrupted) mbtps1<tr6722/tr6722> (AB) ZDB-PUB-031119-11

Phenotype: chondrocyte morphogenesis
The process in which the structures of a chondrocyte are generated and organized. This process occurs while the initially relatively unspecialized cell is acquiring the specialized features of a chondrocyte.
Identifier: GO:0090171
Parent terms: is a cell morphogenesis; part of chondrocyte development
